Organism: Homo sapiens
Source: miEAA, miRBase Cluster precursor

microRNAs (2):
hsa-mir-3910-2, hsa-mir-3910-1

microRNA set: chr9 91636251 91636345
